Set: Abnormal Type II Pneumocyte Morphology MP:0002275
Species: Mus musculus
Database: Enrichr library MGI Mammalian Phenotype Level 4 2024
Set type: genes associated with a phenotype
Resource: http://www.informatics.jax.org/

Genes (30):
- Cav1 (caveolin 1, caveolae protein)
- Cited2 (Cbp/p300-interacting transactivator, with Glu/Asp-rich carboxy-terminal domain, 2)
- Lrrk2 (leucine-rich repeat kinase 2)
- Lyst (lysosomal trafficking regulator)
- Adgrf5 (adhesion G protein-coupled receptor F5)
- Ccn2 (cellular communication network factor 2)
- Fstl1 (follistatin-like 1)
- Ndst1 (N-deacetylase/N-sulfotransferase (heparan glucosaminyl) 1)
- Rab38 (RAB38, member RAS oncogene family)
- Gyg1 (glycogenin 1)
- Abca3 (ATP-binding cassette, sub-family A member 3)
- Golga2 (golgin A2)
- Hbegf (heparin-binding EGF-like growth factor)
- Nkx2-1 (NK2 homeobox 1)
- Rcn3 (reticulocalbin 3, EF-hand calcium binding domain)
- Nabp2 (nucleic acid binding protein 2)
- Abca12 (ATP-binding cassette, sub-family A member 12)
- Lipa (lipase A, lysosomal acid type)
- Npc1 (NPC intracellular cholesterol transporter 1)
- Cyp1a2 (cytochrome P450, family 1, subfamily a, polypeptide 2)
- Sftpb (surfactant associated protein B)
- Egfr (epidermal growth factor receptor)
- Nos3 (nitric oxide synthase 3, endothelial cell)
- Mapk6 (mitogen-activated protein kinase 6)
- Npc2 (NPC intracellular cholesterol transporter 2)
- Cebpa (CCAAT/enhancer binding protein alpha)
- Hopx (HOP homeobox)
- Pthlh (parathyroid hormone-like peptide)
- Cby1 (chibby family member 1, beta catenin antagonist)
- Hspa5 (heat shock protein family A (Hsp70) member 5)
